Relations of Homo sapiens TMF1 in curated interaction databases, through Pathway Commons

TMF1 interacts with ACSBG1 (IntAct) [PMID 24502978]; AFDN (BioGRID) [PMID 34079125]; AHSA1 (IntAct) [PMID 24502978]; AP1M2 (IntAct/BioGRID) [PMID 26186194, 28514442, 33961781]; APOA1 (IntAct) [PMID 33845483]; AR (DIP/BioGRID/HPRD) [PMID 10428808, 12165860]; ARF1 (BioGRID) [PMID 35844135]; ARL1 (BioGRID) [PMID 35844135]; ARL5A (BioGRID) [PMID 35844135]; ATAD2 (IntAct) [PMID 24502978]; ATG16L1 (BioGRID) [PMID 37689310]; B3GAT1 (BioGRID) [PMID 34079125]; BAG2 (BioGRID) [PMID 33961781]; BET1 (IntAct/BioGRID) [PMID 29568061]; BRD4 (IntAct) [PMID 18305892]; BSPRY (IntAct/BioGRID) [PMID 28514442, 33961781]; CAV1 (BioGRID) [PMID 34079125]; CBFA2T3 (BioGRID) [PMID 33961781]; CCDC183 (IntAct/BioGRID) [PMID 26186194, 28514442, 33961781]; CD247 (IntAct) [PMID 24502978]; CEBPZ (IntAct/BioGRID) [PMID 30021884]; CFLAR (IntAct) [PMID 24502978]; CFTR (IntAct) [PMID 36012204]; CMTM5 (IntAct/BioGRID) [PMID 32296183]; DHX9 (IntAct) [PMID 24502978].
TMF1 interacts with DNASE1L3 (IntAct) [PMID 24502978]; DNHD1 (IntAct) [PMID 24502978]; EBAG9 (BioGRID) [PMID 34079125]; EEF1G (IntAct) [PMID 24502978]; EIF4E (BIND) [PMID 16111636]; EIF5A (IntAct) [PMID 24502978]; ELOVL5 (BioGRID) [PMID 34079125]; ERGIC2 (BioGRID) [PMID 34079125]; ESR1 (IntAct/BioGRID) [PMID 31527615]; ESR2 (IntAct/BioGRID) [PMID 25604459, 29509190]; EWSR1 (IntAct) [PMID 24502978]; FAS (BioGRID) [PMID 34917906]; FER (BioGRID/HPRD) [PMID 9742951]; FHIP2A (IntAct/BioGRID) [PMID 34882091]; FOXK2 (IntAct/BioGRID) [PMID 25609649]; GFI1B (IntAct/BioGRID/HPRD) [PMID 16713569]; GJA1 (BioGRID) [PMID 34079125]; GJD3 (BioGRID) [PMID 34079125]; GOLGA1 (BioGRID) [PMID 34079125]; GORASP1 (BioGRID) [PMID 34079125]; H2AZ2 (IntAct) [PMID 24502978]; H4C1 (IntAct) [PMID 24502978]; H4C11 (IntAct) [PMID 24502978]; H4C12 (IntAct) [PMID 24502978]; H4C13 (IntAct) [PMID 24502978].
TMF1 interacts with H4C14 (IntAct) [PMID 24502978]; H4C15 (IntAct) [PMID 24502978]; H4C16 (IntAct) [PMID 24502978]; H4C2 (IntAct) [PMID 24502978]; H4C3 (IntAct) [PMID 24502978]; H4C4 (IntAct) [PMID 24502978]; H4C5 (IntAct) [PMID 24502978]; H4C6 (IntAct) [PMID 24502978]; H4C8 (IntAct) [PMID 24502978]; H4C9 (IntAct) [PMID 24502978]; HDAC1 (BioGRID) [PMID 34709266]; HNF4A (BIND) [PMID 14988562]; HNRNPA1 (BIND) [PMID 16111636]; HNRNPA3 (IntAct) [PMID 24502978]; HNRNPH1 (IntAct) [PMID 24502978]; HNRNPU (IntAct) [PMID 24502978]; HSD3B7 (BioGRID) [PMID 34079125]; IQANK1 (IntAct) [PMID 24502978]; ITSN2 (BioGRID) [PMID 22558309]; KAT2B (BIND/BioGRID) [PMID 15604093]; KDM1A (BioGRID) [PMID 34709266]; KXD1 (BioGRID) [PMID 33961781]; LRPPRC (IntAct) [PMID 24502978]; MACROH2A1 (IntAct) [PMID 24502978]; MAX (BIND) [PMID 12808131].
TMF1 interacts with MOCS1 (BioGRID) [PMID 33961781]; MYC (BIND) [PMID 12808131]; NAP1L1 (IntAct) [PMID 24502978]; NOLC1 (IntAct) [PMID 24502978]; NR3C1 (IntAct/BioGRID) [PMID 20195357]; NUP155 (BioGRID) [PMID 34079125]; NUP205 (IntAct) [PMID 24502978]; ONECUT1 (BIND) [PMID 14988562]; PDHA1 (IntAct/BioGRID) [PMID 29128334]; PFN1 (BioGRID) [PMID 34079125]; PHF21A (BioGRID) [PMID 34709266]; PICK1 (IntAct) [PMID 31413325]; PKN3 (BioGRID) [PMID 33961781]; PLA2G4A (BIND) [PMID 10978317]; PLK1 (IntAct/BioGRID) [PMID 19596235, 25659891, 28514442, 32707033, 33961781]; PPM1H (IntAct/BioGRID) [PMID 27880917]; PWP2 (IntAct) [PMID 24502978]; PXMP2 (BioGRID) [PMID 34079125]; RAB11A (BioGRID) [PMID 34079125, 37232246]; RAB1A (IntAct) [PMID 24502978]; RAB25 (BioGRID) [PMID 37232246]; RAB2A (BioGRID) [PMID 34079125]; RAB3B (BioGRID) [PMID 34079125]; RAB4A (BioGRID) [PMID 34079125]; RAB5A (BioGRID) [PMID 34079125].
TMF1 interacts with RAB5C (BioGRID) [PMID 34079125]; RAB6A (HPRD) [PMID 15128430]; RAB7A (BioGRID) [PMID 34432599]; RAB9A (BioGRID) [PMID 34079125]; RAC2 (BioGRID) [PMID 31871319]; RALY (IntAct) [PMID 24502978]; RALYL (IntAct) [PMID 24502978]; RB1CC1 (BioGRID) [PMID 34226595]; RCOR1 (BioGRID) [PMID 34709266]; RHOG (BioGRID) [PMID 31871319]; RIC1 (IntAct) [PMID 24502978]; SAR1A (BioGRID) [PMID 35844135]; SLC25A5 (IntAct) [PMID 24502978]; SMARCA2 (HPRD) [PMID 12044884]; SMARCA4 (HPRD) [PMID 12044884]; STX6 (BioGRID) [PMID 34079125]; TAF1 (BIND) [PMID 12808131]; TCP10L2 (BioGRID) [PMID 26186194, 28514442]; TCP10L3 (BioGRID) [PMID 33961781]; TFAP2C (IntAct) [PMID 24835590]; TGOLN2 (IntAct/BioGRID) [PMID 29568061]; TMEM216 (IntAct/BioGRID) [PMID 26638075]; TMT1A (BioGRID) [PMID 34079125]; TRIM31 (BioGRID) [PMID 34650049]; TRIM67 (BioGRID) [PMID 36215168].
TMF1 interacts with USP7 (IntAct/BioGRID) [PMID 26496610]; VIRMA (BioGRID) [PMID 29507755]; VPS33B (BioGRID) [PMID 29778605]; WWOX (BioGRID) [PMID 30619736]; ZFPL1 (BioGRID) [PMID 34079125]; ZRANB1 (BioGRID) [PMID 35944360].